Organism: Homo sapiens
Source: miEAA, miRPathDB GO Biological process mature

microRNAs (3):
hsa-miR-145-5p, hsa-miR-29a-3p, hsa-miR-34a-5p

microRNA set: response to ether
